Heterogeomys underwoodi: curated Gene Ontology annotations
Source: UniProt-GOA
Evidence codes: ISS sequence or structural similarity

cytochrome-c oxidase activity (molecular function, GO:0004129)
- MT-CO1 (Cytochrome c oxidase subunit 1): enables, ISS; contributes to, ISS

mitochondrial inner membrane (cellular component, GO:0005743)
- MT-CO1: located in, ISS

respiratory chain complex IV (cellular component, GO:0045277)
- MT-CO1: part of, ISS
